aurothioglucose
Homo sapiens, DrugCentral

Targets (4):
- TXNRD1 (thioredoxin reductase 1): pKi 8.398; enzyme
- HTR3A (5-hydroxytryptamine receptor 3A): pKi 10.5; ion channel
- SQOR (sulfide quinone oxidoreductase): pIC50 6.03; unclassified
- HTR3B (5-hydroxytryptamine receptor 3B): pKd 9.85; ion channel
